Lacticaseibacillus rhamnosus Lc 705: curated Gene Ontology annotations
Source: UniProt-GOA
Evidence codes: ISS sequence or structural similarity

aminopeptidase activity (molecular function, GO:0004177)
- pip (Proline iminopeptidase): enables, ISS
